Set: POLR2D
Species: Homo sapiens
Database: Enrichr library huMAP
Set type: proteins that physically interact with the named protein or belong to its complex
Resource: http://proteincomplexes.org/

Genes (11):
GPN1, MYZAP, POLR2A, POLR2B, POLR2G, POLR2I, POLR2J, RPAP2, RPRD1A, RPRD1B, RPRD2
